Disease: glycogen storage disease Ia
Species: Rattus norvegicus
Database: Rat Genome Database disease ontology annotations
Description: A glycogen storage disease I that has material basis in homozygous or compound heterozygous mutation in the G6PC gene, which encodes glucose-6-phosphatase (G6Pase), on chromosome 17q21.
Identifier: DOID:2749
Synonyms: G6PC1-RELATED CONDITION; GLUCOSE-6-PHOSPHATASE DEFICIENCY; GLYCOGEN STORAGE DISEASE DUE TO GLUCOSE-6-PHOSPHATASE DEFICIENCY TYPE IA; glycogen storage disease type 1A; glycogen storage disease type IA; GSD1A
Parent terms: is a autosomal recessive disease; is a glycogen storage disease I
Evidence codes: ISO sequence orthology; ISS sequence or structural similarity

Genes annotated directly (3):
- Ass1 (argininosuccinate synthase 1): ISO from ClinVar PMID:11708871
- G6pc1 (glucose-6-phosphatase catalytic subunit 1): ISO from CTD; ISO from OMIM; ISO from ClinVar PMID:10070617; 3 more | treatment, ISO PMID:20389290
- Mmab (metabolism of cobalamin associated B): ISO from ClinVar PMID:24033266
